Organism: Homo sapiens
Source: Enrichr library Rummagene transcription factors
Set type: gene sets mined from supplementary tables of open-access papers
Resource: https://rummagene.com/

Genes (36):
- ACAD8 (acyl-CoA dehydrogenase family member 8)
- AFDN (afadin, adherens junction formation factor)
- CAV3 (caveolin 3)
- CDC34 (cell division cycle 34, ubiquitin conjugating enzyme)
- CDC40 (cell division cycle 40)
- CHGA (chromogranin A)
- CLMP (CXADR like cell adhesion molecule)
- COL5A2 (collagen type V alpha 2 chain)
- DDX24 (DEAD-box helicase 24)
- FLNC (filamin C)
- FMN1 (formin 1)
- GATA6 (GATA binding protein 6)
- GPSM3 (G protein signaling modulator 3)
- HDAC5 (histone deacetylase 5)
- HOXB3 (homeobox B3)
- JADE1 (jade family PHD finger 1)
- LRRC18 (leucine rich repeat containing 18)
- LRRN2 (leucine rich repeat neuronal 2)
- MCRIP2 (MAPK regulated corepressor interacting protein 2)
- MOCOS (molybdenum cofactor sulfurase)
- MT1X (metallothionein 1X)
- MT2A (metallothionein 2A)
- PAQR7 (progestin and adipoQ receptor family member 7)
- PFN2 (profilin 2)
- PREB (prolactin regulatory element binding)
- SEC31B (SEC31 homolog B, COPII component)
- SLC22A1 (solute carrier family 22 member 1)
- SSTR1 (somatostatin receptor 1)
- STARD13 (StAR related lipid transfer domain containing 13)
- SYNJ2 (synaptojanin 2)
- SYT2 (synaptotagmin 2)
- TECR (trans-2,3-enoyl-CoA reductase)
- TEX30 (testis expressed 30)
- TSLIG3A (tRNA splicing ligase complex subunit 3A)
- TTL (tubulin tyrosine ligase)
- ZC3H7B (zinc finger CCCH-type containing 7B)

Gene set: PMC3702285-cddis2013211x6.pdf-313-INSM1 INSM1
Study: PMC3702285
